# BCL11B (BCL11 transcription factor B)

Organism: Homo sapiens
Source: ChEA3 tissue library, endocrine glands
Content: genes co-expressed with the factor in samples of this tissue

Co-expressed genes (300):
RP11-2J18.1, RPL23AP91, COX4I1P1, RP11-764I5.1, CTC-278L1.1, DPPA5, HSPE1P9, RPS2P44, NDUFB10P1, MTCYBP19, EEF1A1P33, WT1, RPL7P52, RP11-1029M24.1, SPRR2F, SAMD7, RP11-416L21.1, RPL7P58, RP11-112N23.1, RPS2P48, UBBP2, RPL35AP21, EFHB, LRRC55, SLC35G5,
KCTD9P1, CTD-2063L20.1, MTND4P13, RP11-201K10.3, AC079922.2, RPL5P27, PRTN3, RBMS1P1, CELA3B, PHACTR2P1, CMC1, GPR174, CYP2D7, RP11-283C24.2, GOLGA6L11P, SUB1P3, RP11-534L6.3, CXXC1P1, CTD-2347I17.1, RP11-323I15.3, MT1B, GAGE2A, TLR7, GAGE12F, GAGE12G,
OR5AK1P, AZU1, RP11-259P6.3, HMGB1P44, OR13G1, EDDM3B, RP11-107C16.2, MT2P1, KB-1562D12.3, VILL, CTD-2014N11.1, PCMTD1P1, HIGD1C, ARPC3P2, PGBD4P8, ATP5MGP5, RP11-61G24.1, PTP4A1P4, SINHCAFP2, HSPE1P1, RPL17P1, BARHL1, GAGE13, RP3-509I19.1, DYNLL1P6,
RP11-126O22.10, RAC1P3, AC105399.2, NDUFB9P2, AC254788.1, RPL38P4, SLC39A5, GAPDHP66, CPA2, RP11-269C4.1, RPL23AP6, TRAF6P1, CTD-2265D6.2, RP11-244N20.7, RPL31P63, CTC-260E6.9, RPF2P1, RP11-256G5.1, RPL23AP8, RP11-53I6.1, RP11-157L10.1, VWC2, RP11-241F15.7, RP11-768G7.1, RP11-216N21.2,
GAGE2E, MT1HL1, KRTAP3-1, ACRV1, RP11-618N24.1, MT1H, MARCHF11, LGALS7, RP11-157F20.1, SOAT2, RPL11P5, RP11-448G4.2, PGAM3P, SPRR2A, RP11-23F23.3, SLC25A3P1, PPIAP3, SPRR2D, RPL31P33, RP3-415N12.1, LHX5, RP11-299L17.1, RP11-507K13.6, FCRL1, STON1-GTF2A1L,
KLRC1, CTB-147C22.3, RP11-120B7.1, RP11-337A23.5, RPL7P15, IKZF1, NAP1L1P3, RP11-476M19.1, AC072061.2, FAM220BP, RPL23AP80, RP11-460G11.2, YWHAEP7, H3P44, SNRPCP20, MTCYBP16, NDUFAF4P3, RP11-671E7.1, RP11-10G12.2, SNRNP25, AC092642.1, EIF3KP1, SLC52A3, RP11-296O14.1, NAT2,
HSPE1P18, FAM220CP, CH17-13I23.3, ATP5MC1P7, POU5F1B, ACKR4, PAX5, RABL2A, RP11-715J22.1, TRIAP1, AP000797.2, RPS15AP38, RP1-89D4.1, AOX2P, GVINP1, RP11-84H6.1, CTD-2666L21.3, AC004692.5, RP11-163G10.2, RP5-867C24.1, RP11-631M6.2, SLC9A7P1, DBIL5P2, VENTX, ATP6V1C2,
RP5-1120P11.4, CD300LD, MTCO1P24, RP11-241F15.1, RP11-302I18.1, GDF5, RP11-254G11.1, AC006445.7, CRHR1, SCGB2A1, PPIAP32, RPL18AP8, DRAM2, CIITA, RP11-486G15.1, PTPRC, ZG16, CASP7, RANP5, RP11-297B17.2, RPL32P28, UBA52P5, RPL7P39, GRIK1, RPL17P43,
HSPA8P16, GAGE1, RP11-692N5.2, RMND1, LILRB3, IL10, FLVCR1, TERB2, CSNK1A1P1, KIF21B, RPL24P7, RP11-355O1.7, RPL23AP96, OR2J3, LRRC37A7P, RP11-369K16.1, NAP1L4P3, RP3-467N11.2, AC104978.1, RPS26P54, RP11-819M15.2, STX7, CTD-2022H16.3, SPDYE10, EIF1P3,
ECT2L, RPL23AP17, NACA2, RAET1K, RP9, CTNNA3, AP000361.2, ITGAL, RP11-350G24.2, CD5, RP11-157G21.2, RP11-402J7.2, RP11-646I19.1, ZNF831, RP11-367E12.4, NKX1-2, DHX9P1, AOAH, P2RY10, RP11-259F16.3, ALDOAP1, TRAJ3, TARM1, ZBTB8OSP2, DOCK2,
TRH, RAC1P5, RP11-480N24.4, CLEC2D, AP000354.2, CALM2P3, MYO1F, AC005682.6, CH17-12M21.1, LRRC18, RP1-27O5.3, RP11-1113L8.6, SEPTIN12, UQCRBP1, DCAF4L2, RP11-520P18.1, ABCG5, RPS6P22, HSPA8P9, RPS27P27, FTLP10, EMBP1, RPS27L, CTA-253N17.1, RBM4B,
BIRC3, RP1-34B20.4, RPL23AP3, FMO4, ATP5MGP2, RPL23AP15, RPS26P35, TCL1A, SLC17A7, RP11-177A2.5, RP11-445N18.3, AC007365.4, HMGN2P3, MTND4LP5, UBASH3A, COX7A2P2, TRAJ22, RPL32P1, AC009517.2, AC006445.6, RP11-1305N21.3, FAM86C2P, RPS10P16, IGHJ3P, COL20A1
